# 15837765-Table1

Organism: Homo sapiens
Source: Harmonizome dataset GeneSigDB Published Gene Signatures
Set type: PubMedID
Association: gene-PubMedID associations by PubMedID of publication reporting gene signature
Measurement: association by data aggregation

Genes (24):
BNIP3, CDA, CDC42EP1, CHAF1B, CREM, DHCR7, DNM1, EBP, HLTF, IGFBP7, LMNB1, MPDZ, P2RX4, PAICS, PCCB, PXN, RBMS2, RDX, RGS2, SERPINF2, SGCE, SLC25A1, TCN2, TNNI3

Study: PMID:15837765
Link: http://genesigdb.org/genesigdb/signaturedetail.jsp?signatureId=15837765-Table1
